Adverse Event by CTCAE Category
Homo sapiens, DisGeNET, all sources

UMLS: C1879645
Class: Finding

Score 0.3 or more (11):
AK2 DVL1 KCNE1 TRAPPC2 UGT1A1 IFT80 PRDM12 MFRP RSPH3 JAGN1 MFSD2A
